protein translocation chaperone activity
Drosophila melanogaster, Gene Ontology annotations

Binding to the exposed unfolded portion of a polypeptide as it emerges from a membrane translocation channel/pore to drive its unidirectional transport across a membrane. Iterative cycles of ATP-dependent binding/rebinding by the chaperone prevents back sliding and drive vectorial transport.

Identifier: GO:0140388
Parent terms: is a protein carrier activity; is a ATP-dependent activity
Aspect: molecular function
Evidence codes: ISS sequence or structural similarity

Genes annotated directly (1):
- Hsc70-5 (Heat shock protein 70 cognate 5): enables, ISS
